# tenosynovitis

Organism: Homo sapiens
Source: Harmonizome dataset DISEASES Text-mining Gene-Disease Association Evidence Scores
Set type: disease
Association: gene-disease associations from automated text-mining of biomedical literature
Measurement: association by text-mining

Genes (35):
- LHB (luteinizing hormone subunit beta)
- OR2M3 (olfactory receptor family 2 subfamily M member 3)
- SIK1 (salt inducible kinase 1)
- CRP (C-reactive protein)
- CCL8 (C-C motif chemokine ligand 8)
- TNFRSF1B (TNF receptor superfamily member 1B)
- CAMP (cathelicidin antimicrobial peptide)
- HDAC11 (histone deacetylase 11)
- RNASE2 (ribonuclease A family member 2)
- B2M (beta-2-microglobulin)
- COMP (cartilage oligomeric matrix protein)
- PDIA3 (protein disulfide isomerase family A member 3)
- PHB2 (prohibitin 2)
- RGMA (repulsive guidance molecule BMP co-receptor a)
- SRMS (src-related kinase lacking C-terminal regulatory tyrosine and N-terminal myristylation sites)
- MMP3 (matrix metallopeptidase 3)
- PRG4 (proteoglycan 4)
- MLLT1 (MLLT1 super elongation complex subunit)
- MN1 (MN1 proto-oncogene, transcriptional regulator)
- INA (internexin neuronal intermediate filament protein alpha)
- PART1 (prostate androgen-regulated transcript 1)
- CD68 (CD68 molecule)
- AMD1 (adenosylmethionine decarboxylase 1)
- TRAF6 (TNF receptor associated factor 6)
- CD80 (CD80 molecule)
- TNF (tumor necrosis factor)
- CYREN (cell cycle regulator of NHEJ)
- PTPN1 (protein tyrosine phosphatase non-receptor type 1)
- CD63 (CD63 molecule)
- TNKS2 (tankyrase 2)
- KRT18 (keratin 18)
- INS (insulin)
- MIB1 (MIB E3 ubiquitin protein ligase 1)
- ACAN (aggrecan)
- MLANA (melan-A)
